Organism: Pseudomonas aeruginosa PAO1
Source: Gene Ontology annotations
Aspect: molecular function
Evidence codes: EXP inferred from experiment; IEA electronic annotation; ISS sequence or structural similarity

Genes annotated directly (2):
- PA1024 (nitronate monooxygenase): enables, EXP PMID:27502282; IEA
- wrbA (NAD(P)H dehydrogenase): enables, ISS; IEA

Genes annotated directly: enables, IEA (7):
nuoA2, nuoB, nuoD, nuoI, nuoK, nuoN, PA1883

GO term: NADH dehydrogenase (quinone) (non-electrogenic) activity
Catalysis of the reaction: NADH + H+ + a quinone = NAD+ + a quinol.
Identifier: GO:0050136
Parent terms: is a NADH dehydrogenase activity; is a NAD(P)H dehydrogenase (quinone) activity
